CHUK
Homo sapiens, Harmonizome dataset PhosphoSitePlus Substrates of Kinases

conserved helix-loop-helix ubiquitous kinase. This gene encodes a member of the serine/threonine protein kinase family. The encoded protein, a component of a cytokine-activated protein complex that is an inhibitor of the essential transcription factor NF-kappa-B complex, phosphorylates sites that trigger the degradation of the inhibitor via the ubiquination pathway, thereby activating the transcription factor. [provided by RefSeq, Jul 2008] (NCBI Entrez Gene Database, 1147)

Link: http://www.ncbi.nlm.nih.gov/gene/1147
Set type: kinase
Association: substrate-kinase associations from low-throughput or high-throughput phosphoproteomics data
Measurement: association by data aggregation

Genes (24):
BBC3, CCND1, CDKN1B, CREBBP, CTNNB1, ELAVL1, ESR1, FOXA2, FOXO3, H3-3B, IRS1, NCOA3, NCOR1, NCOR2, NFKB1, NFKB2, NFKBIA, PIAS1, PIK3R1, REL, RELA, RELB, TAX1BP1, TRAF4
